# response to redox state

Organism: Sus scrofa
Source: Gene Ontology annotations
Aspect: biological process
Evidence codes: IEA electronic annotation

Any process that results in a change in state or activity of a cell or an organism (in terms of movement, secretion, enzyme production, gene expression, etc.) as a result of a stimulus indicating redox state. Redox state refers to the balance of oxidized versus reduced forms of electron donors and acceptors in an organelle, cell or organ; plastoquinone, glutathione (GSH/GSSG), and nicotinamide nucleotides (NAD+/NADH and NADP+/NADPH) are among the most important.

Genes annotated directly: involved in, IEA (5):
NPAS2, SELENOS, RYR2, CLOCK, FKBP1B

Identifier: GO:0051775
Synonyms: redox signal response
Parent terms: is a response to stimulus
